Organism: Homo sapiens
Source: Enrichr library Rummagene transcription factors
Set type: gene sets mined from supplementary tables of open-access papers
Resource: https://rummagene.com/

Genes (56):
ACTC1, ADAM33, ATP1B3, BMP6, CADM1, CD83, CGA, CHL1, CLIC3, CNGB1, COL4A6, CPS1, CREM, CTH, DPYSL4, DYNLT4, EPS8L3, FGFBP1, FGFR4, FOXC1, FOXQ1, GLDC, GLUL, GNG7, GPR37,
HMCN1, IFFO1, KCNJ12, KCNJ18, LCN12, LPL, LRRC38, LY6G6C, MAFA, MAMDC4, MLC1, MMP17, MMP23B, NRG2, OLFM1, OSBPL10, PDE1C, PTGS1, PTP4A1, QPRT, RGS2, SAMD5, SCUBE1, SLC22A14, SLC8A3,
SNED1, SOAT1, SOCS2, SPINT1, TM4SF20, TRIB3

Set: PMC8507136-12935 2021 2224 MOESM5 ESM.xlsx-CREB1 Downregulated RRHO list-CREB1 Opposite Genes CREB1
Study: PMC8507136
